Gene list: potassium channel inhibitor activity
Species: Homo sapiens
Database: Harmonizome dataset GO Molecular Function Annotations 2025
Description: Stops, prevents, or reduces the activity of a potassium channel. (Gene Ontology, GO_0019870)
Link: http://amigo.geneontology.org/amigo/term/GO:0019870
Set type: molecular function
Association: gene-molecular function associations from curated gene annotations
Measurement: association by literature curation

Genes (7):
CAV1, CAV3, ENSA, KCNE4, KCNK2, NEDD4L, SYNGAP1
